Organism: Candida dubliniensis CD36
Source: Gene Ontology annotations
Aspect: molecular function
Evidence codes: IEA electronic annotation

Genes annotated directly (1):
- TRP3: enables, IEA

GO term: indole-3-glycerol-phosphate lyase activity
Catalysis of the reaction: (1S,2R)-1-C-(indol-3-yl)glycerol 3-phosphate = indole + D-glyceraldehyde 3-phosphate.
Identifier: GO:0033984
Parent terms: is a aldehyde-lyase activity
